Compounds and their targets, DGIdb
Organism: Homo sapiens
Each line gives the genes, then the name.

PTGER4 (TTD) -> PALUPIPRANT
PTGER4 (TTD) -> EP4 ANTAGONIST ONO-4578
PTGER4 (TTD) -> EP4-R antagonist
PTGER4 (TTD); PTGER3 (TTD); PTGER2 (TTD) -> 16,16-DIMETHYL-PGE2
PTGER4 (agonist; ChEMBL) -> RIVENPROST
PTGER4 (agonist; GuideToPharmacology) -> ONO-AE1-329
PTGER4 (agonist; GuideToPharmacology) -> TCS 2510
PTGER4 (agonist; GuideToPharmacology) -> CP734432
PTGER4 (agonist; GuideToPharmacology) -> KMN-159
PTGER4 (agonist; GuideToPharmacology) -> 13,14-DIHYDRO-PGE1
PTGER4 (agonist; GuideToPharmacology) -> L902688
PTGER4 (agonist; GuideToPharmacology) -> 11-DEOXY-PGE1
PTGER4 (agonist; GuideToPharmacology); PTGER1 (agonist; GuideToPharmacology) -> 17-PHENYL-ω-TRINOR-PGE2
PTGER4 (agonist; GuideToPharmacology); PTGIR (agonist; GuideToPharmacology); PTGER2 (agonist; GuideToPharmacology) -> MRE-269
PTGER4 (inhibitor; ChEMBL) -> CR-6086
PTGER4 (inhibitor; ChEMBL, GuideToPharmacology) -> GRAPIPRANT
PTGER4 (inhibitor; GuideToPharmacology) -> COMPOUND 47 [PMID: 35640059]
PTGER4 (inhibitor; GuideToPharmacology) -> BAY1316957
PTGER4 (inhibitor; GuideToPharmacology) -> ONO-AE3-208
PTGER4 (inhibitor; GuideToPharmacology) -> ER819762
PTGER4 (inhibitor; GuideToPharmacology) -> CR6086
PTGER4 (inhibitor; GuideToPharmacology) -> MK-2894
PTGER4 (inhibitor; GuideToPharmacology) -> MF 498
PTGER4 (inhibitor; GuideToPharmacology) -> GW 627368
PTGER4 (inhibitor; GuideToPharmacology) -> CJ-042794
PTGER4 (inhibitor; GuideToPharmacology); TBXA2R (inhibitor; GuideToPharmacology) -> AH23848
PTGER4 (inhibitor; GuideToPharmacology, TdgClinicalTrial) -> BGC201531
PTGES (DTC); EPHX2 (DTC); ALOX5 (DTC) -> 6BIO
PTGES (TTD) -> Benzamide derivative 15
PTGES (TTD) -> Benzamide derivative 16
PTGES (TTD) -> Imidazole benzamide derivative 1
PTGES (TTD) -> Imidazopyridine derivative 6
PTGES (TTD) -> Phthalazinone derivative 1
PTGES (TTD) -> CRISDESALAZINE
PTGES (TTD) -> Benzimidazole derivative 11
PTGES (TTD) -> Benzimidazole derivative 12
PTGES (TTD) -> Benzimidazole derivative 13
PTGES (TTD) -> Betais-sulfonylamino derivative 1
PTGES (TTD) -> Boswellia acid derivative 1
PTGES (TTD) -> Carboxylic acid derivative 1
